Organism: Rattus norvegicus
Source: Rat Genome Database disease ontology annotations
Evidence codes: ISO sequence orthology

Genes annotated directly (1):
- Cldn9 (claudin 9): ISO from OMIM; ISO from ClinVar PMID:25741868

Disease: autosomal recessive nonsyndromic deafness 116
An autosomal recessive nonsyndromic deafness that has material basis in homozygous or compound heterozygous mutation in the CLDN9 gene on chromosome 16p13.3.
Identifier: DOID:0112162
Synonyms: autosomal recessive deafness 116; CLDN9-RELATED CONDITION; DFNB116; HEARING LOSS, AUTOSOMAL RECESSIVE 116
Parent terms: is a autosomal recessive nonsyndromic deafness
